Relations of Homo sapiens ATP10D in MSigDB transcription factor motif sets, through Pathway Commons

ATP10D has its expression controlled by ATF2; E4F1; FOXO4; TFCP2.